Cholangiocarcinoma
Homo sapiens, Comparative Toxicogenomics Database

Identifier: MESH:D018281

Marker or mechanism genes (28):
- ARID1A (AT-rich interaction domain 1A): PMID 24185509
- BAP1 (BRCA1 associated deubiquitinase 1): PMID 24185509, 25231345
- ERBB2 (erb-b2 receptor tyrosine kinase 2): PMID 16818635
- FAM66C (family with sequence similarity 66 member C): PMID 34418280
- FGFR2 (fibroblast growth factor receptor 2): PMID 26258846, 36441501, 37289037, 39258521
- GNAS (GNAS complex locus): PMID 22561520
- HNF1B (HNF1 homeobox B): PMID 39887605
- IDH1 (isocitrate dehydrogenase (NADP(+)) 1): PMID 24185509
- IDH2 (isocitrate dehydrogenase (NADP(+)) 2): PMID 24185509
- IL6 (interleukin 6): PMID 17621267
- KCND2 (potassium voltage-gated channel subfamily D member 2): PMID 34418280
- KMT2C (lysine methyltransferase 2C): PMID 22561520
- KRAS (KRas proto-oncogene, GTPase): PMID 22561520, 8968066
- MIR23B (microRNA 23b): PMID 34418280
- MSLN (mesothelin): PMID 14576474
- NOS2 (nitric oxide synthase 2): PMID 16818635
- PBRM1 (polybromo 1): PMID 24185509
- PEG3 (paternally expressed 3): PMID 22561520
- PES1 (pescadillo ribosomal biogenesis factor 1): PMID 34845814
- PRKACA (protein kinase cAMP-activated catalytic subunit alpha): PMID 26258846
- PRKACB (protein kinase cAMP-activated catalytic subunit beta): PMID 26258846
- PTEN (phosphatase and tensin homolog): PMID 27022031
- PTGS2 (prostaglandin-endoperoxide synthase 2): PMID 16818635
- RNF43 (ring finger protein 43): PMID 22561520
- ROBO2 (roundabout guidance receptor 2): PMID 22561520
- SLC5A5 (solute carrier family 5 member 5): PMID 17408651
- SMAD4 (SMAD family member 4): PMID 22561520
- TP53 (tumor protein p53): PMID 16818635

Therapeutic target genes (1):
- EGFR (epidermal growth factor receptor): PMID 17341899
